Relations of Saccharomyces cerevisiae TPT1 in curated interaction databases, through Pathway Commons

TPT1 interacts with LSM2 (IntAct/BioGRID) [PMID 10900456]; NAB2 (BioGRID) [PMID 19840948]; PAB1 (IntAct) [PMID 11805837]; RPF2 (IntAct/BioGRID) [PMID 11805837].